# Mitochondrial translation termination

Organism: Homo sapiens
Source: Harmonizome dataset Reactome Pathways 2014
Set type: pathway

The process resulting in the release of a polypeptide chain from the ribosome in a mitochondrion, usually in response to a termination codon (note that mitochondria use variants of the universal genetic code that differ between different taxa). (Gene Ontology, GO_0070126)

Genes (84):
- AURKAIP1 (aurora kinase A interacting protein 1)
- CHCHD1 (coiled-coil-helix-coiled-coil-helix domain containing 1)
- DAP3 (death associated protein 3)
- GADD45GIP1 (GADD45G interacting protein 1)
- GFM2 (GTP dependent ribosome recycling factor mitochondrial GFM2)
- KGD4 (alpha-ketoglutarate dehydrogenase subunit 4)
- MRPL1 (mitochondrial ribosomal protein L1)
- MRPL10 (mitochondrial ribosomal protein L10)
- MRPL11 (mitochondrial ribosomal protein L11)
- MRPL12 (mitochondrial ribosomal protein L12)
- MRPL13 (mitochondrial ribosomal protein L13)
- MRPL14 (mitochondrial ribosomal protein L14)
- MRPL15 (mitochondrial ribosomal protein L15)
- MRPL16 (mitochondrial ribosomal protein L16)
- MRPL17 (mitochondrial ribosomal protein L17)
- MRPL18 (mitochondrial ribosomal protein L18)
- MRPL19 (mitochondrial ribosomal protein L19)
- MRPL2 (mitochondrial ribosomal protein L2)
- MRPL20 (mitochondrial ribosomal protein L20)
- MRPL21 (mitochondrial ribosomal protein L21)
- MRPL22 (mitochondrial ribosomal protein L22)
- MRPL23 (mitochondrial ribosomal protein L23)
- MRPL24 (mitochondrial ribosomal protein L24)
- MRPL27 (mitochondrial ribosomal protein L27)
- MRPL28 (mitochondrial ribosomal protein L28)
- MRPL3 (mitochondrial ribosomal protein L3)
- MRPL30 (mitochondrial ribosomal protein L30)
- MRPL32 (mitochondrial ribosomal protein L32)
- MRPL33 (mitochondrial ribosomal protein L33)
- MRPL34 (mitochondrial ribosomal protein L34)
- MRPL35 (mitochondrial ribosomal protein L35)
- MRPL36 (mitochondrial ribosomal protein L36)
- MRPL37 (mitochondrial ribosomal protein L37)
- MRPL38 (mitochondrial ribosomal protein L38)
- MRPL39 (mitochondrial ribosomal protein L39)
- MRPL4 (mitochondrial ribosomal protein L4)
- MRPL40 (mitochondrial ribosomal protein L40)
- MRPL41 (mitochondrial ribosomal protein L41)
- MRPL42 (mitochondrial ribosomal protein L42)
- MRPL43 (mitochondrial ribosomal protein L43)
- MRPL44 (mitochondrial ribosomal protein L44)
- MRPL45 (mitochondrial ribosomal protein L45)
- MRPL46 (mitochondrial ribosomal protein L46)
- MRPL47 (mitochondrial ribosomal protein L47)
- MRPL48 (mitochondrial ribosomal protein L48)
- MRPL49 (mitochondrial ribosomal protein L49)
- MRPL50 (mitochondrial ribosomal protein L50)
- MRPL51 (mitochondrial ribosomal protein L51)
- MRPL52 (mitochondrial ribosomal protein L52)
- MRPL53 (mitochondrial ribosomal protein L53)
- MRPL54 (mitochondrial ribosomal protein L54)
- MRPL55 (mitochondrial ribosomal protein L55)
- MRPL58 (mitochondrial ribosomal protein L58)
- MRPL9 (mitochondrial ribosomal protein L9)
- MRPS10 (mitochondrial ribosomal protein S10)
- MRPS11 (mitochondrial ribosomal protein S11)
- MRPS12 (mitochondrial ribosomal protein S12)
- MRPS14 (mitochondrial ribosomal protein S14)
- MRPS15 (mitochondrial ribosomal protein S15)
- MRPS16 (mitochondrial ribosomal protein S16)
- MRPS17 (mitochondrial ribosomal protein S17)
- MRPS18A (mitochondrial ribosomal protein S18A)
- MRPS18B (mitochondrial ribosomal protein S18B)
- MRPS18C (mitochondrial ribosomal protein S18C)
- MRPS21 (mitochondrial ribosomal protein S21)
- MRPS22 (mitochondrial ribosomal protein S22)
- MRPS23 (mitochondrial ribosomal protein S23)
- MRPS24 (mitochondrial ribosomal protein S24)
- MRPS25 (mitochondrial ribosomal protein S25)
- MRPS26 (mitochondrial ribosomal protein S26)
- MRPS27 (mitochondrial ribosomal protein S27)
- MRPS28 (mitochondrial ribosomal protein S28)
- MRPS30 (mitochondrial ribosomal protein S30)
- MRPS31 (mitochondrial ribosomal protein S31)
- MRPS33 (mitochondrial ribosomal protein S33)
- MRPS34 (mitochondrial ribosomal protein S34)
- MRPS35 (mitochondrial ribosomal protein S35)
- MRPS5 (mitochondrial ribosomal protein S5)
- MRPS6 (mitochondrial ribosomal protein S6)
- MRPS7 (mitochondrial ribosomal protein S7)
- MRPS9 (mitochondrial ribosomal protein S9)
- MRRF (mitochondrial ribosome recycling factor)
- MTRF1L (mitochondrial translation release factor 1 like)
- PTCD3 (pentatricopeptide repeat domain 3)

Link: http://www.reactome.org/PathwayBrowser/#/R-HSA-5419276
